GOBP_TRANSFORMING_GROWTH_FACTOR_BETA_PRODUCTION
Mus musculus, MSigDB 2026.2.Mm, GO biological process

transforming growth factor beta production

Exact source: GO:0071604

Members (43):
- Fn1 (fibronectin 1)
- Jun (Jun proto-oncogene, AP-1 transcription factor subunit)
- Ifnb1 (interferon beta 1, fibroblast)
- Smad3 (SMAD family member 3)
- Laptm4b (lysosomal-associated protein transmembrane 4B)
- Serpinb7 (serine (or cysteine) peptidase inhibitor, clade B, member 7)
- Furin (furin, paired basic amino acid cleaving enzyme)
- Ltbp1 (latent transforming growth factor beta binding protein 1)
- Tsku (tsukushi, small leucine rich proteoglycan)
- Gata6 (GATA binding protein 6)
- Atf2 (activating transcription factor 2)
- Col3a1 (collagen, type III, alpha 1)
- Klf15 (Kruppel-like transcription factor 15)
- Fbln1 (fibulin 1)
- Lum (lumican)
- Wnt11 (WNT family member 11)
- Met (met proto-oncogene, receptor tyrosine kinase)
- Itgb6 (integrin beta 6)
- Xcl1 (chemokine (C motif) ligand 1)
- Cx3cl1 (C-X3-C motif chemokine ligand 1)
- Cd24a (CD24a antigen)
- Fermt1 (fermitin family member 1)
- Il13ra2 (interleukin 13 receptor, alpha 2)
- Tgfb2 (transforming growth factor, beta 2)
- Ptgs2 (prostaglandin-endoperoxide synthase 2)
- Atp6ap2 (ATPase, H+ transporting, lysosomal accessory protein 2)
- Bmpr1a (bone morphogenetic protein receptor, type 1A)
- Foxp3 (forkhead box P3)
- Cd200 (CD200 molecule)
- Hif1a (hypoxia inducible factor 1, alpha subunit)
- Myb (Myb proto-oncogene, transcription factor)
- Tyrobp (TYRO protein tyrosine kinase binding protein)
- Serpinf2 (serine (or cysteine) peptidase inhibitor, clade F, member 2)
- Psg22 (pregnancy-specific beta-1-glycoprotein 22)
- Creb1 (cAMP responsive element binding protein 1)
- Cd2ap (CD2-associated protein)
- Lrrc32 (leucine rich repeat containing 32)
- Smad4 (SMAD family member 4)
- Il13 (interleukin 13)
- Cd46 (CD46 antigen, complement regulatory protein)
- Itgav (integrin alpha V)
- Thbs1 (thrombospondin 1)
- Fosl2 (fos-like antigen 2)
